# autosomal dominant nocturnal frontal lobe epilepsy 3

Organism: Danio rerio
Source: Alliance of Genome Resources disease annotations
Evidence codes: IEA electronic annotation

An autosomal dominant nocturnal frontal lobe epilepsy that has material basis in heterozygous mutation in the CHRNB2 gene on chromosome 1q21.

Associated genes (1):
- chrnb2 (cholinergic receptor, nicotinic, beta 2): implicated via orthology, IEA based on CHRNB2 (Hsa), Chrnb2 (Mmu)

Identifier: DOID:0060684
Synonyms: ENFL3; EPILEPSY, NOCTURNAL FRONTAL LOBE, TYPE 3; nocturnal frontal lobe epilepsy 3
Parent terms: is a autosomal dominant nocturnal frontal lobe epilepsy
